microRNA set: TCF3
Species: Homo sapiens
Database: miEAA, miRTarBase mature

microRNAs (45):
- hsa-miR-608
- hsa-miR-6769b-5p
- hsa-miR-6742-5p
- hsa-miR-7110-5p
- hsa-miR-195-5p
- hsa-miR-17-5p
- hsa-miR-328-5p
- hsa-miR-6756-5p
- hsa-miR-615-3p
- hsa-miR-5580-5p
- hsa-miR-3191-3p
- hsa-miR-5008-3p
- hsa-miR-6795-5p
- hsa-miR-15a-5p
- hsa-miR-3144-5p
- hsa-miR-92a-2-5p
- hsa-miR-15b-5p
- hsa-miR-6769a-5p
- hsa-miR-4664-5p
- hsa-miR-6819-5p
- hsa-miR-4651
- hsa-miR-6747-5p
- hsa-miR-6842-5p
- hsa-miR-7157-3p
- hsa-miR-6887-5p
- hsa-miR-654-5p
- hsa-miR-16-5p
- hsa-miR-541-3p
- hsa-miR-4472
- hsa-miR-6803-5p
- hsa-miR-4447
- hsa-miR-6810-5p
- hsa-miR-124-3p
- hsa-miR-6737-3p
- hsa-miR-320a-3p
- hsa-miR-342-5p
- hsa-miR-6737-5p
- hsa-miR-4652-5p
- hsa-miR-6885-5p
- hsa-miR-6752-5p
- hsa-miR-342-3p
- hsa-miR-6766-5p
- hsa-miR-6812-5p
- hsa-miR-1914-5p
- hsa-miR-506-3p
